Organism: Arabidopsis thaliana
Source: Gene Ontology annotations
Aspect: cellular component
Evidence codes: IDA direct assay; IEA electronic annotation

Genes annotated directly (2):
- NRPD1B: part of, IDA PMID:16140984
- NRPD2A: part of, IDA PMID:16140984

Genes annotated directly: part of, IEA (4):
- AT3G28956
- NRPD4
- AT5G62950
- NRPB4

Further genes annotated to more specific terms (130):
- RPC14 (RNApolymerase 14 kDa subunit)
- AT4G21010 (Transcription initiation factor TFIIE, beta subunit)
- NRPC2
- TAF7 (TBP-associated factor 7)
- XPB1 (DNA repair helicase XPB1-like protein)
- RDR2
- NRPB5
- RAP74 (transcription initiation factor IIF subunit alpha RAP74)
- POLA3 (DNA primase POLA3)
- NRPB6A
- PTAC6 (plastid transcriptionally active 6)
- AT2G19920
- NRPB2
- FLN2 (fructokinase-like protein)
- NRPD7
- RPB5D
- AT3G02160 (Bromodomain transcription factor)
- NRPB8A
- AT1G18340 (basal transcription factor complex subunit-like protein)
- AT4G07950
- AT5G59230 (transcription factor-like protein)
- AT2G19930
- GTF2H2 (general transcription factor II H2)
- AT4G35685
- AT3G31900 (ATP-dependent helicase family protein)
- NRPB9B (RNA polymerases M/15 Kd subunit)
- NRPD1A
- CDKD1;3 (cyclin-dependent kinase D1;3)
- NRPB10 (RNA polymerases N / 8 kDa subunit)
- CAK4 (CDK-activating kinase 4)
- AT4G24440 (transcription initiation factor IIA gamma chain / TFIIA-gamma (TFIIA-S))
- NRPC1
- VIP3 (Transducin/WD40 repeat-like superfamily protein)
- NRPB12
- VIP4 (leo1-like family protein)
- TAF4B (TBP-associated factor 4B)
- AT1G55750 (BSD domain (BTF2-like transcription factors, Synapse-associated proteins and DOS2-like proteins))
- ELF8 (binding protein)
- CDKD1;1 (cyclin-dependent kinase D1;1)
- HAF2 (histone acetyltransferase of the TAFII250 family 2)
- HAF01 (HAC13 protein (HAC13))
- rpoB
- MGP3 (male gametophyte defective 3)
- RPB5C
- NRPB1
- TAFII59 (TATA BOX ASSOCIATED FACTOR II 59)
- NRPB3
- NRPB8B
- AT5G23710
- EMB2813 (DNA primase, large subunit family)
- PTAC14 (plastid transcriptionally active 14)
- AT4G30825 (Tetratricopeptide repeat (TPR)-like superfamily protein)
- XPB2 (homolog of Xeroderma pigmentosum complementation group B 2)
- AT1G62886 (Nucleotide excision repair, TFIIH, subunit TTDA)
- VIP5 (plus-3 domain-containing protein)
- AT3G16680
- CHR34 (chromatin remodeling 34)
- AT3G32280 (ATP-dependent helicase family protein)
- AT5G15700 (DNA/RNA polymerases superfamily protein)
- AT1G01210
- NRPB7
- AT1G61700 (RNA polymerases N / 8 kDa subunit)
- AT4G17020 (transcription factor-like protein)
- NERD (GW repeat- and PHD finger-containing protein NERD)
- AT1G06790
- AT5G49530 (SIN-like family protein)
- PTAC5 (plastid transcriptionally active 5)
- rpoC1
- AT1G07470 (Transcription factor IIA, alpha/beta subunit)
- TAFII21 (TATA binding protein associated factor 21kDa subunit)
- TAF5 (TBP-associated factor 5)
- TAF11 (TBP-associated factor 11)
- TAFII15 (TBP-associated factor II 15)
- NRPB9A (RNA polymerases M/15 Kd subunit)
- AT1G12400 (Nucleotide excision repair, TFIIH, subunit TTDA)
- AT4G20810 (transcription initiation factor IIE (TFIIE) alpha subunit family protein / general transcription factor TFIIE family protein)
- NRPD2B
- HSP21 (heat shock protein 21)
- AT3G13940
- ATRPAC42
- AT4G20330 (Transcription initiation factor TFIIE, beta subunit)
- AT1G07480 (Transcription factor IIA, alpha/beta subunit)
- NRPB6B
- CYCH;1 (cyclin H;1)
- rpoC2
- AT4G20340 (Transcription factor TFIIE, alpha subunit)
- PTAC7 (plastid transcriptionally active7)
- AT1G31240 (Bromodomain transcription factor)
- AT3G25940 (TFIIB zinc-binding protein)
- AT3G32330 (DNA repair protein-like protein)
- EER4 (Transcription initiation factor TFIID subunit A)
- AT5G15570 (Bromodomain transcription factor)
- AT3G52270 (Transcription initiation factor IIF, beta subunit)
- TAF6B (TBP-ASSOCIATED FACTOR 6B)
- RDR6
- NRPE3B
- RPB5E
- PHP (PLANT HOMOLOGOUS TO PARAFIBROMIN)
- NRPB11
- AT4G01590
- AT5G09380
- PRIN2 (Serine/Threonine-kinase)
- AT2G19910
- TAF8 (TBP-associated factor 8)
- FSD2 (Fe superoxide dismutase 2)
- AT1G75510 (Transcription initiation factor IIF, beta subunit)
- AT3G12930 (Lojap-related protein)
- DRD1 (SNF2 domain-containing protein / helicase domain-containing protein)
- DMS3 (defective in meristem silencing 3)
- AT3G61420 (BSD domain (BTF2-like transcription factors, Synapse-associated proteins and DOS2-like proteins))
- SCA3 (DNA/RNA polymerases superfamily protein)
- CRB (chloroplast RNA binding protein)
- NRPA2
- AT1G53690
- RDM1 (RNA-DIRECTED DNA METHYLATION 1)
- AT4G25180
- RDR1
- NRPE7
- AT3G49000
- ICU2
- TAF4 (TBP-associated factor 4)
- PTAC12 (plastid transcriptionally active 12)
- NRPA1
- NRPE5
- PDE312 (Nucleic acid-binding, OB-fold-like protein)
- ELF7 (hydroxyproline-rich glycoprotein family protein)
- TAF12 (TBP-associated factor 12)
- POLA2
- TAF11b (TBP-associated factor 11B)
- TAF2 (TBP-associated factor 2)

GO term: RNA polymerase complex
Any complex that possesses RNA polymerase activity; generally comprises a catalytic subunit and one or more additional subunits.
Identifier: GO:0030880
Synonyms: multisubunit RNA polymerase
Parent terms: is a transferase complex, transferring phosphorus-containing groups; is a intracellular protein-containing complex
Child terms with annotated genes: DNA-directed RNA polymerase complex (130); RNA-directed RNA polymerase complex (6)
